congenital disorder of glycosylation type I
Caenorhabditis elegans, Alliance of Genome Resources disease annotations

A congenital disorder of glycosylation characterized by under-glycosylated serum glycoproteins.

Identifier: DOID:0050570
Synonyms: congenital disorder of glycosylation type 1
Parent terms: is a congenital disorder of glycosylation
Child terms with annotated genes: developmental and epileptic encephalopathy 36 (1); congenital disorder of glycosylation Ia (1); congenital disorder of glycosylation Iaa (1); congenital disorder of glycosylation Ib (2); congenital disorder of glycosylation Ic (1); congenital disorder of glycosylation Id (1); congenital disorder of glycosylation Ie (1); congenital disorder of glycosylation If (1); congenital disorder of glycosylation Ig (1); congenital disorder of glycosylation Ih (1); congenital disorder of glycosylation Ii (1); congenital disorder of glycosylation Ij (1); congenital disorder of glycosylation Ik (1); congenital disorder of glycosylation Il (1); congenital disorder of glycosylation Im (1); congenital disorder of glycosylation In (1); congenital disorder of glycosylation Ip (1); congenital disorder of glycosylation Iq (1); congenital disorder of glycosylation Ir (1); congenital disorder of glycosylation It (1); congenital disorder of glycosylation Iw (1); congenital disorder of glycosylation Ix (1); congenital disorder of glycosylation Iy (1); congenital disorder of glycosylation Icc (1)
Evidence codes: IEA electronic annotation

Associated genes (14):
- algn-1 (Chitobiosyldiphosphodolichol beta-mannosyltransferase): implicated via orthology, IEA based on ALG1 (Sce)
- algn-12 (Dol-P-Man:Man(7)GlcNAc(2)-PP-Dol alpha-1,6-mannosyltransferase): implicated via orthology, IEA based on ALG12 (Sce)
- algn-5 (Dolichyl-phosphate beta-glucosyltransferase;dolichyl-phosphate beta-glucosyltransferase): implicated via orthology, IEA based on ALG5 (Sce)
- algn-6 (putative dolichyl pyrophosphate Man9GlcNAc2 alpha-1,3-glucosyltransferase): implicated via orthology, IEA based on ALG6 (Sce)
- algn-8 (Dolichyl pyrophosphate Glc1Man9GlcNAc2 alpha-1,3-glucosyltransferase): implicated via orthology, IEA based on ALG8 (Sce)
- algn-9 (Alpha-1,2-mannosyltransferase algn-9): implicated via orthology, IEA based on ALG9 (Sce)
- C05C8.7 (mannose-6-phosphate isomerase): implicated via orthology, IEA based on Mpi (Mmu), mpi (Dre)
- dolk-1 (dolichol kinase): implicated via orthology, IEA based on SEC59 (Sce)
- dpm-1 (Dolichol-phosphate mannosyltransferase subunit 1): implicated via orthology, IEA based on dpm1 (Dre)
- dpm-3 (putative dolichol-phosphate mannosyltransferase subunit 3): implicated via orthology, IEA based on DPM3 (Hsa)
- F52B11.2 (putative phosphomannomutase): implicated via orthology, IEA based on Pmm2 (Dme), Pmm2 (Mmu), pmm2 (Dre)
- rfth-1 (Man(5)GlcNAc(2)-PP-dolichol translocation protein RFT1): implicated via orthology, IEA based on RFT1 (Sce)
- srdf-3 (Polyprenal reductase): implicated via orthology, IEA based on DFG10 (Sce)
- ZK632.4 (putative mannose-6-phosphate isomerase): implicated via orthology, IEA based on Mpi (Mmu), mpi (Dre)

Further genes annotated to more specific terms (12):
- algn-7 (UDP-N-acetylglucosamine--dolichyl-phosphate N-acetylglucosaminephosphotransferase)
- algn-13 (UDP-N-acetylglucosamine transferase subunit ALG13)
- mpdu-1 (Mannose-P-dolichol utilization defect 1 protein homolog)
- pgm-1 (phosphoglucomutase (alpha-D-glucose-1,6-bisphosphate-dependent))
- stt-3 (Dolichyl-diphosphooligosaccharide--protein glycosyltransferase subunit stt-3)
- F37B12.3 (ditrans,polycis-polyprenyl diphosphate synthase)
- trap-4 (Translocon-associated protein subunit delta)
- algn-3 (dolichyl-P-Man:Man5GlcNAc2-PP-dolichol alpha-1,3-mannosyltransferase)
- algn-11 (GDP-Man:Man(3)GlcNAc(2)-PP-Dol alpha-1,2-mannosyltransferase)
- algn-2 (Alpha-1,3/1,6-mannosyltransferase ALG2)
- ZK686.3 (putative dolichyl-diphosphooligosaccharide--protein glycosyltransferase subunit 3)
- ostb-1 (Dolichyl-diphosphooligosaccharide--protein glycosyltransferase 48 kDa subunit)
